Organism: Homo sapiens
Source: DSigDB
Evidence: text mining of abstracts

Genes named with it (7):
- BBS9 (Bardet-Biedl syndrome 9): PMID 23234141, 23735239, 23417086, 21954552, 23454679, 24295908
- GLP1R (glucagon like peptide 1 receptor): PMID 23244428, 24329968, 20364157, 20364157, 24867506, 22101168
- HMOX1 (heme oxygenase 1): PMID 21048309, 20364157, 20364157, 21658364, 21658364, 24009871
- IL6 (interleukin 6): PMID 24557363, 24103259, 20091087, 20091087, 19962433, 22869019
- INS (insulin): PMID 23803411, 24167617, 24867506, 22101168, 21963504, 21401612
- ISYNA1 (inositol-3-phosphate synthase 1): PMID 24167979, 21658364, 24735815, 22710392, 22710392
- TLR4 (toll like receptor 4): PMID 24103259, 24103259, 22869019, 22252713, 22878137, 22878137

Compound: Geniposide
